death receptor binding
Drosophila melanogaster, Gene Ontology annotations

Binding to a member of the death receptor (DR) family. The DR family falls within the tumor necrosis factor receptor superfamily and is characterized by a cytoplasmic region of ~80 residues termed the death domain (DD).

Identifier: GO:0005123
Parent terms: is a tumor necrosis factor receptor superfamily binding
Aspect: molecular function
Evidence codes: IBA biological aspect of ancestor

Genes annotated directly (1):
- Fadd (Fas-associated death domain): enables, IBA
